Organism: Homo sapiens
Source: Probes & Drugs

Targets (4):
- LAP3 (leucine aminopeptidase 3): biochemical pActivity 9.3
- LTA4H (leukotriene A4 hydrolase): biochemical pActivity 6.3
- ANPEP (alanyl aminopeptidase, membrane): biochemical pActivity 5.31
- LEF: biochemical pActivity 4.5

Compound: UBENIMEX
